Disease: Treacher Collins syndrome 3
Species: Xenopus laevis
Database: Alliance of Genome Resources disease annotations
Description: A Treacher Collins syndrome that has material basis in compound heterozygous mutation in the POLR1C gene on chromosome 6p21.
Identifier: DOID:0080791
Synonyms: Mandibulofacial Dysostosis, Treacher Collins Type, Autosomal Recessive; TCS3
Parent terms: is a autosomal recessive disease; is a Treacher Collins syndrome
Evidence codes: IEA electronic annotation

Associated genes (1):
- polr1c.L (RNA polymerase I and III subunit C L homeolog): implicated via orthology, IEA based on POLR1C (Hsa)
